Gene list: TG(18:1(9Z)/18:3(9Z,12Z,15Z)/18:3(6Z,9Z,12Z))
Species: Homo sapiens
Database: Harmonizome dataset HMDB Metabolites of Enzymes
Link: http://www.hmdb.ca/metabolites/HMDB50167
Set type: metabolite
Association: protein-metabolite associations by manual literature curation
Measurement: association by literature curation

Genes (34):
APOA1 APOA4 APOA5 APOB APOC3 APOE CD36 CEL CES1 CETP CPT1A CPT1B CPT2 DGAT1 DGAT2 LIPA LIPC LIPE LIPF LIPG LPL MGLL MOGAT1 MOGAT2 MOGAT3
MTTP P4HB PLB1 PNLIP PNLIPRP1 PNLIPRP2 PNPLA3 PNPLA4 SLC27A1
